Organism: Homo sapiens
Source: Enrichr library Orphanet Augmented 2021
Set type: genes associated with a disease
Resource: http://www.orphadata.org/

Genes (101):
- ACTA1 (actin alpha 1, skeletal muscle)
- ACTA2 (actin alpha 2, smooth muscle)
- ACTC1 (actin alpha cardiac muscle 1)
- ADAM33 (ADAM metallopeptidase domain 33)
- ADAMTS5 (ADAM metallopeptidase with thrombospondin type 1 motif 5)
- AQP1 (aquaporin 1 (Colton blood group))
- ASB10 (ankyrin repeat and SOCS box containing 10)
- ASB5 (ankyrin repeat and SOCS box containing 5)
- C10orf71 (chromosome 10 open reading frame 71)
- CACNA1S (calcium voltage-gated channel subunit alpha1 S)
- CAPN3 (calpain 3)
- CASQ1 (calsequestrin 1)
- CASQ2 (calsequestrin 2)
- CAV3 (caveolin 3)
- CD248 (CD248 molecule)
- CILP (cartilage intermediate layer protein)
- CKM (creatine kinase, M-type)
- CLEC3B (C-type lectin domain family 3 member B)
- COL15A1 (collagen type XV alpha 1 chain)
- COL5A3 (collagen type V alpha 3 chain)
- COX4I2 (cytochrome c oxidase subunit 4I2)
- COX6A2 (cytochrome c oxidase subunit 6A2)
- COX7A1 (cytochrome c oxidase subunit 7A1)
- CRYAB (crystallin alpha B)
- CSRP3 (cysteine and glycine rich protein 3)
- DAAM2 (dishevelled associated activator of morphogenesis 2)
- DCN (decorin)
- DES (desmin)
- DHRS7C (dehydrogenase/reductase 7C)
- DPT (dermatopontin)
- FHL5 (four and a half LIM domains 5)
- FITM1 (fat storage inducing transmembrane protein 1)
- FXYD1 (FXYD domain containing ion transport regulator 1)
- H1-9P (H1.9 linker histone, pseudogene)
- HHATL (hedgehog acyltransferase like)
- HJV (hemojuvelin BMP co-receptor)
- HRC (histidine rich calcium binding protein)
- HSPB2 (heat shock protein family B (small) member 2)
- HSPB3 (heat shock protein family B (small) member 3)
- HSPB6 (heat shock protein family B (small) member 6)
- HSPB7 (heat shock protein family B (small) member 7)
- ISLR (immunoglobulin superfamily containing leucine rich repeat)
- ITGA7 (integrin subunit alpha 7)
- JPH2 (junctophilin 2)
- KBTBD13 (kelch repeat and BTB domain containing 13)
- KLHL30 (kelch like family member 30)
- KLHL38 (kelch like family member 38)
- KLHL40 (kelch like family member 40)
- KLHL41 (kelch like family member 41)
- LAMA2 (laminin subunit alpha 2)
- LDB3 (LIM domain binding 3)
- LIMS2 (LIM zinc finger domain containing 2)
- LMOD1 (leiomodin 1)
- LMOD2 (leiomodin 2)
- LRRC32 (leucine rich repeat containing 32)
- MEOX2 (mesenchyme homeobox 2)
- MFAP4 (microfibril associated protein 4)
- MUSTN1 (musculoskeletal, embryonic nuclear protein 1)
- MYF5 (myogenic factor 5)
- MYF6 (myogenic factor 6)
- MYH1 (myosin heavy chain 1)
- MYH2 (myosin heavy chain 2)
- MYH6 (myosin heavy chain 6)
- MYH7 (myosin heavy chain 7)
- MYL1 (myosin light chain 1)
- MYL2 (myosin light chain 2)
- MYL3 (myosin light chain 3)
- MYOC (myocilin)
- MYOCD (myocardin)
- MYOD1 (myogenic differentiation 1)
- MYOM1 (myomesin 1)
- MYOZ2 (myozenin 2)
- NRAP (nebulin related anchoring protein)
- PDGFRB (platelet derived growth factor receptor beta)
- PDLIM3 (PDZ and LIM domain 3)
- PEBP4 (phosphatidylethanolamine binding protein 4)
- PGAM2 (phosphoglycerate mutase 2)
- PGM5 (phosphoglucomutase 5)
- PLAC9 (placenta associated 9)
- PLN (phospholamban)
- PLPP7 (phospholipid phosphatase 7 (inactive))
- PODN (podocan)
- PPP1R3A (protein phosphatase 1 regulatory subunit 3A)
- PRELP (proline and arginine rich end leucine rich repeat protein)
- PRRX1 (paired related homeobox 1)
- RASL12 (RAS like family 12)
- RPL7P3 (ribosomal protein L7 pseudogene 3)
- RXRG (retinoid X receptor gamma)
- SGCA (sarcoglycan alpha)
- SGCD (sarcoglycan delta)
- SLN (sarcolipin)
- SMPX (small muscle protein X-linked)
- SMYD1 (SET and MYND domain containing 1)
- SRL (sarcalumenin)
- SSC5D (scavenger receptor cysteine rich family member with 5 domains)
- STYXL2 (serine/threonine/tyrosine interacting like 2)
- SYNPO2 (synaptopodin 2)
- TNNC1 (troponin C1, slow skeletal and cardiac type)
- TRIM63 (tripartite motif containing 63)
- UNC45B (unc-45 myosin chaperone B)
- XIRP1 (xin actin binding repeat containing 1)

Gene set: Alpha-sarcoglycan-related  limb-girdle muscular dystrophy R3 ORPHA:62
